# PMC2939298__F1

Organism: Homo sapiens
Source: Harmonizome dataset PFOCR Pathway Figure Associations 2023
Set type: pathway

Schematic diagram of androgen biosynthesis (Pathway Figure Optical Character Recognition, )

Genes (8):
RDH5 CYP11A1 AKR1C2 SRD5A1 CYP17A1 HSD17B3 HSD3B2 AKR1C3

Study: PMC2939298
Link: https://pfocr.wikipathways.org/figures/PMC2939298__F1.html
